Gene list: Radiating Pain
Species: Homo sapiens
Database: Harmonizome dataset DisGeNET Gene-Phenotype Associations
Link: https://www.disgenet.org/browser/0/1/0/C0234254
Set type: phenotype
Association: gene-phenotype associations curated from genetic association studies
Measurement: genetic association by data aggregation from genome-wide association and other genetic association studies

Genes (51):
- TNF (tumor necrosis factor)
- COMT (catechol-O-methyltransferase)
- GRIN1 (glutamate ionotropic receptor NMDA type subunit 1)
- CRP (C-reactive protein)
- KNG1 (kininogen 1)
- PROKR1 (prokineticin receptor 1)
- NTSR1 (neurotensin receptor 1)
- CNR1 (cannabinoid receptor 1)
- PENK (proenkephalin)
- PDYN (prodynorphin)
- NPPA (natriuretic peptide A)
- BDKRB2 (bradykinin receptor B2)
- HTR3B (5-hydroxytryptamine receptor 3B)
- HTR7 (5-hydroxytryptamine receptor 7)
- DRD2 (dopamine receptor D2)
- HGF (hepatocyte growth factor)
- AQP1 (aquaporin 1 (Colton blood group))
- CRH (corticotropin releasing hormone)
- CACNA2D1 (calcium voltage-gated channel auxiliary subunit alpha2delta 1)
- PLCB1 (phospholipase C beta 1)
- AKT1 (AKT serine/threonine kinase 1)
- ALB (albumin)
- TRPV1 (transient receptor potential cation channel subfamily V member 1)
- POMC (proopiomelanocortin)
- IL1RN (interleukin 1 receptor antagonist)
- ADM (adrenomedullin)
- HRH1 (histamine receptor H1)
- EDN1 (endothelin 1)
- VIP (vasoactive intestinal peptide)
- CSF3 (colony stimulating factor 3)
- AVP (arginine vasopressin)
- NRG1 (neuregulin 1)
- IFNA2 (interferon alpha 2)
- HOXD1 (homeobox D1)
- NPR1 (natriuretic peptide receptor 1)
- DISC1 (DISC1 scaffold protein)
- TRH (thyrotropin releasing hormone)
- NPPB (natriuretic peptide B)
- OXT (oxytocin/neurophysin I prepropeptide)
- PNOC (prepronociceptin)
- HTR1A (5-hydroxytryptamine receptor 1A)
- ABCB1 (ATP binding cassette subfamily B member 1)
- TRPA1 (transient receptor potential cation channel subfamily A member 1)
- CSF2 (colony stimulating factor 2)
- IL2 (interleukin 2)
- GCH1 (GTP cyclohydrolase 1)
- HCRT (hypocretin neuropeptide precursor)
- TAC1 (tachykinin precursor 1)
- OPRK1 (opioid receptor kappa 1)
- BDKRB1 (bradykinin receptor B1)
- SLC9A1 (solute carrier family 9 member A1)
